CD1B
Homo sapiens, Harmonizome dataset Pathway Commons Protein-Protein Interactions

CD1b molecule. This gene encodes a member of the CD1 family of transmembrane glycoproteins, which are structurally related to the major histocompatibility complex (MHC) proteins and form heterodimers with beta-2-microglobulin. The CD1 proteins mediate the presentation of primarily lipid and glycolipid antigens of self or microbial origin to T cells. The human genome contains five CD1 family genes organized in a cluster on chromosome 1. The CD1 family members are thought to differ in their cellular localization and specificity for particular lipid ligands. The protein encoded by this gene localizes to late endosomes and lysosomes via a tyrosine-based motif in the cytoplasmic tail, and requires vesicular acidification to bind lipid antigens. [provided by RefSeq, Jul 2008] (NCBI Entrez Gene Database, 910)

Link: http://www.ncbi.nlm.nih.gov/gene/910
Set type: interacting protein
Association: protein-protein associations from low-throughput or high-throughput protein-protein interaction data
Measurement: association by data aggregation

Genes (6):
CD8A, CD1A, B2M, UBC, CD1C, PSAP
